Organism: Macaca mulatta
Source: Gene Ontology annotations
Aspect: biological process
Evidence codes: IBA biological aspect of ancestor; IEA electronic annotation

Genes annotated directly (1):
- STARD4 (StAR related lipid transfer domain containing 4): involved in, IBA; IEA

GO term: cholesterol transport involved in cholesterol storage
The directed movement of cholesterol into cells that is part of their accumulation and maintenance.
Identifier: GO:0010879
Parent terms: is a lipid transport involved in lipid storage; is a cholesterol transport; part of cholesterol storage
